Organism: Homo sapiens
Source: Human Phenotype Ontology gene annotations

Genes with this phenotype in their diseases (1):
- BCKDK (branched chain keto acid dehydrogenase kinase): branched-chain keto acid dehydrogenase kinase deficiency (OMIM:614923, 19/21)

Phenotype: Decreased CSF leucine concentration
Abnormally decreased levels of leucine in the cerebrospinal fluid.
Identifier: HP:0500190
Synonyms: Low leucine levels in cerebrospinal fluid
Parent terms: is a Abnormal CSF leucine concentration
